MESP1 (mesoderm posterior bHLH transcription factor 1)
Homo sapiens, ChEA3 tissue library, adipose

Content: genes co-expressed with the factor in samples of this tissue

Co-expressed genes (300):
TMEM160, NMB, DNPH1, ALKBH7, UQCR11, COX5B, MRPL41, NDUFB7, MICOS13, AURKAIP1, GCHFR, H2AJ, COX8A, DDT, TRAPPC6A, DPM3, NDUFS8, MRPS26, NDUFC2, NDUFB10, ECI1, MRPL34, RPS19BP1, NDUFAF3, COX6A1,
NUDT8, HIGD2A, BOLA1, NDUFB8, NDUFB2, AGPAT2, NDUFS6, PIN1, NDUFA2, ROMO1, ANTKMT, LDHD, FMC1, NAA38, NCBP2AS2, OXLD1, REEP6, DCXR, POLR2I, RILP, SCAND1, MRPS34, UQCR10, G0S2, AVP,
FAM174C, MRPL54, TYSND1, UQCRQ, TSPO, PXMP2, TSR3, NUDT14, NDUFA11, NDUFAB1, MRPL43, NDUFA7, MRPL57, UQCC5, GPX1, COPS9, POMC, POLR2L, PRDX2, ACOT2, CHCHD2, MRPL23, SLC25A10, AKR7A2, NDUFAF8,
ZNF511, MPST, NDUFA3, OXT, DECR2, PHPT1, CHADL, NDUFC1, SSNA1, NDUFA13, TMEM120A, HINT2, PCBD1, DGCR6L, MZT2B, PAM16, CKB, COX5A, MTLN, NDUFA6, C1orf122, BAD, ATP5ME, PEX10, MRPS24,
FBXL15, CYC1, ACADS, CCDC106, COX17, FBXW5, NDUFS3, GPT, MRPL38, C8orf82, AZGP1, PTRHD1, BOK, CMC4, TMEM256, EVPLL, ZNF524, PPP1R16A, PTRH1, NME3, MCRIP1, ECHS1, MRPL53, NXNL1, SIVA1,
TST, MRPS28, TRAPPC5, R3HCC1, BLVRB, ATP5F1D, SLC39A3, ECHDC3, TRIR, ENDOG, HSD17B10, PTPMT1, PHLDA3, NDUFV1, MACROD1, MGMT, POLR2E, NDUFA8, NDUFB11, MRPL20, RPLP2, MRPL4, CISD3, CLPP, ELOB,
DMAC1, SLC25A11, NUDT16L1, PGP, PRADC1, TIMM17B, MAP1LC3A, LRP3, IRX2-DT, SURF2, NOSIP, DHRS7B, RBP4, TMEM11, ANKRD39, SLC33A2, FBXO6, BBLN, DUSP23, NDUFS7, TIMM8B, CHCHD10, METTL26, CIAO2B, STUB1,
BOLA2B, SCRN2, MSRB2, ARL2, GLI4, TIMM10, AVPI1, MCRIP2, MIEN1, NDUFA1, PSMA7, MMP15, TUSC1, MRPL28, CFD, SHMT1, LIN7B, SLC2A4RG, SAC3D1, CHCHD1, DNAJC30, GCDH, PWWP2B, DHRSX, MRPL55,
COA3, PSMB10, AC007325.4, ACOT4, C19orf73, C14orf180, PRDX5, CEBPA, CDKN2C, HSD17B8, IDH3B, SNRNP25, RPS28, SMUG1, NAXE, CHLSN, COXFA4, NR2F6, HDDC3, SLC29A4, NFU1, PAOX, SPR, UQCRFS1, SELENOH,
NT5C, RCC1L, GCSH, ISOC2, MRPL12, THRSP, ATP5MG, ATP5F1E, SNAPIN, MPND, PLEKHJ1, TMEM205, BLOC1S1, UBAC1, BABAM1, CDC34, MRPL27, PDF, MRPS15, SDHB, TSFM, GAMT, ATG4D, GRHPR, CYB5A,
LGALS1, ATP5MK, USE1, SDHAF1, ADORA1, FIS1, NAPRT, HORMAD2, SDHA, NDUFB3, RP11-736N17.11, EMC6, MRPS18A, UQCRH, MARCHF2, COX6B1, ECH1, HSPB2-C11orf52, NDUFB4, NDUFB6, HEXIM2, MIIP, COX4I1, DPP7, BORCS6,
POLR2J, CHCHD5, OCEL1, POLE4, GET4, CYB5D2, CAMK1, DGAT1, TMEM143, ADIRF, PSMB6, FUOM, TAF6L, TIMM13, RAB4B, FAM50B, SLIRP, FAM89B, HRAS, PNKD, UBXN6, RAB5IF, TP53I13, COX6C, LSM4
